# Cibacron blue 3GA

Organism: Homo sapiens
Source: DSigDB
Evidence: text mining of abstracts

Genes named with it (1):
- ALB (albumin): PMID 22180212, 24201816, 24354742, 21787892, 21787892
